GO term: ferroxidase activity
Species: Macaca mulatta
Database: Gene Ontology annotations
Description: Catalysis of the reaction: 4 Fe2+ + 4 H+ + O2 = 4 Fe3+ + 2 H2O.
Identifier: GO:0004322
Parent terms: is a oxidoreductase activity, acting on metal ions, oxygen as acceptor
Aspect: molecular function
Evidence codes: IBA biological aspect of ancestor; IEA electronic annotation

Genes annotated directly (2):
- HEPH (hephaestin): enables, IBA; IEA
- HEPHL1 (hephaestin like 1): enables, IBA; IEA

Genes annotated directly: enables, IEA (6):
FTH1, FTHL17, CP, FXN, LOC707011, FTMT
